# asparaginase activity

Organism: Candidozyma auris
Source: Gene Ontology annotations
Aspect: molecular function
Evidence codes: IEA electronic annotation

Catalysis of the reaction: L-asparagine + H2O = L-aspartate + NH4+.

Genes annotated directly (1):
- CJI97_002819: enables, IEA

Identifier: GO:0004067
Parent terms: is a amidase activity
